500 genes down-regulated by SARS-CoV-2 in human intestinal organoids from GSE149312 differentiation 60h
Homo sapiens, Enrichr library COVID-19 Related Gene Sets 2021

Study: GSE149312
Set type: gene sets from coronavirus studies: infection signatures, host interactors and screen hits
Resource: https://maayanlab.cloud/covid19/

Genes (456):
NT5DC2, DEK, ABHD2, EFNA3, ZMYND8, GORAB, BMP4, SMC2, NDE1, VPS13D, RRM1, TMEM143, DAPK1, UBA2, ANG, STMN1, LYZ, NUBP1, KLK10, DHRS9, CHAMP1, TMCC1, ABCA2, TET3, MXI1,
NME4, SMIM13, TMEM41B, CDC50A, AGFG1, PNCK, CDA, GRHL1, BZW1, ITGA2, SLC29A1, PHLDA1, EMP2, WLS, CENPF, ATP13A2, SC5D, TIMP2, SENP5, AMIGO2, UNC5CL, NPEPPS, HOXB4, USP34, UNC5B,
JMJD8, SNX30, ZNF292, LYRM2, ELF2, SLC12A2, REG4, TFF3, DENND6A, MZF1, DUSP11, PTPRR, STOM, UBE2C, CCDC86, SLC35B2, TM4SF20, SMARCA1, XRCC4, SSUH2, AZIN1, MYEOV, XIAP, SEPHS1, CALB2,
PFKFB3, CHM, SCD, AP1AR, LRRC8A, SPICE1, TMEM69, GATA6, APIP, PCNA, EP300, INSIG2, GAPDH, ALDOC, MRPS6, HLA-G, HPF1, TMPO, TIPARP, AASDHPPT, FAM131B, OXR1, AP5B1, CCDC68, CLINT1,
ERO1A, FABP6, MCCC2, CIDEC, ANKRD26, SRPK1, TRIM31, CHST14, CDK2, ASPM, NAB1, TM4SF4, PCNT, CHMP1B, ECT2, DDX3X, CXCL1, SOS1, PTDSS1, VEGFA, ADGRL1, PKM, ZNF223, SATB1, USP21,
COL17A1, GSE1, GK, KLK7, SLC10A2, RHPN2, BRIX1, UNC119B, SLC39A4, USP25, TNFSF15, ZC3H18, EHBP1, DUOX2, KIF20B, SYNPR, SAV1, UPF3A, MPLKIP, U2AF1L4, AFP, GEMIN8, PIGZ, HIVEP1, FBXO45,
COL27A1, UBR5, SPRY2, PRRG4, ARL14, CCNB1, XYLT1, TIMCC, TNIK, RBMXL1, HINFP, DNTTIP2, MAK16, MAFF, CEACAM6, CTSV, MYOM3, HSPB1, ITM2A, DNM2, UMAD1, SEMA4B, ZNF641, MST1R, PRPSAP1,
RASAL1, MLLT6, TNFRSF10D, PPP1CC, COTL1, PLOD2, ANXA10, TOP1, TMEM131, DLAT, UACA, ADPRHL1, F3, GPX3, KMT2B, LANCL2, ARHGAP39, AUTS2, EPHA2, PCM1, RAB8B, BCL10, COIL, ARHGAP35, GNE,
CNNM1, BNIP3L, TIPE1, ZNF717, FHL2, TRIB3, SLC30A7, MTHFD1, RNF186, BCAS1, FGFR4, LPCAT4, ANKRD10, ZNF19, TEAD1, EFNA1, SLC5A3, KLK11, CEACAM7, TBPL1, ZC3H11A, PCSK9, HDAC2, ST3GAL1, GLRX3,
RPL18, DKC1, MMACHC, ASPH, BCL7B, LAMA1, MRPL16, TCFL5, RNASE1, SERINC5, DDX47, DEGS1, MYRF, SLC11A2, CD24, TMEM170A, RUFY1, DDIT4, SETD9, TFF2, FERMT1, GPATCH8, ABAT, NMUR2, MARCKSL1,
NAE1, RNASE4, TSFM, CPD, NUMB, PMF1, CDCA4, CABLES2, SPIN4, GRB7, CACNB3, WDR45B, CD55, RETNLB, ITGA6, TGIF1, B3GALNT2, HK2, FEM1C, ING1, NUP153, PARP3, ZNF770, APBB3, P4HA1,
TMEM123, RAB3B, MRPL39, TCF3, ACER2, KYAT3, GTF2A1, IDI1, ZDHHC8, GJB4, PSMD9, DSG2, MZT1, R3HCC1L, BBS2, CDK1, SLC38A2, ATRX, SLC44A4, BRCA1, MYO5C, CREB1, RNF7, SIN3B, PLK1,
MIS18A, THAP5, GSN, EGLN3, SERAC1, MAD2L1, SERPINE2, NECAP1, HPDL, MCF2L, PIM3, GDF15, ATP1B1, XXYLT1, PARN, NEDD9, TNS4, ECHDC2, PDS5A, FXN, HSPA1A, LDHA, UBE2N, ACAP2, CLMN,
MSL1, MLPH, MCM2, PLEKHG3, SRGAP1, CD164, MRM2, CYP2C9, NPTN, ATP11A, TCN1, TPX2, TRPV3, TBX19, FXYD3, TAF1D, PTPN11, SYT8, GSTM3, HPS5, KDM3A, TAF5L, SEC22A, ARHGAP12, CRYZ,
PPRC1, UBIAD1, PRSS22, ADGRF1, HSDL2, KLK6, TFF1, OR2A4, GGA3, RAB3D, SLC17A5, RBL2, ESYT2, TSC22D1, FAM114A1, BOLA1, TOPORS, AUH, INIP, USP53, LYAR, TRIB2, KLF10, CA9, ARFGEF2,
TP53BP2, FA2H, PROM1, TGOLN2, CDR2, MUC17, ENOPH1, NMU, GPR153, TGFBR3, ITGAV, SPOP, NCK1, SAMD8, RBM14, CEBPD, CEMIP, MIA3, DIRAS2, KTN1, CENPE, FAM13A, NYNRIN, SPA17, HOXB5,
ABHD12, CEP95, TMEM43, AK4, ANKRD50, CAPRIN1, HOXA3, RABGAP1L, NDNF, PPP1R13L, TAB3, SLC7A1, ASAH2B, DQX1, MRPL10, SLC6A8, FFAR4, MARS2, NISCH, SYT13, CCNL2, PDS5B, PTMA, KIAA0753, LHFPL2,
GCNT3, MDN1, FAXDC2, IYD, SLC16A1, CLCA4, RPL13A, TINAGL1, CLIP1, APOC3, PATL1, EGLN1, BRWD3, HILPDA, TRIP10, INSIG1, STON2, VSIG1, THAP10, PSAT1, S100A4, KMT2D, STX1A, USP37, PKNOX1,
RPL14, CEACAM5, UBE2M, BHLHE40, MPZL2, PAM
